Organism: Mus musculus
Source: miEAA, miRTarBase mature

microRNAs (1):
mmu-miR-129-5p

microRNA set: Tectb
